PKACA
Homo sapiens, Harmonizome dataset Kinase Library Serine Threonine Kinome Atlas

protein kinase, cAMP-dependent, catalytic, alpha. This gene encodes one of the catalytic subunits of protein kinase A, which exists as a tetrameric holoenzyme with two regulatory subunits and two catalytic subunits, in its inactive form. cAMP causes the dissociation of the inactive holoenzyme into a dimer of regulatory subunits bound to four cAMP and two free monomeric catalytic subunits. Four different regulatory subunits and three catalytic subunits have been identified in humans. cAMP-dependent phosphorylation of proteins by protein kinase A is important to many cellular processes, including differentiation, proliferation, and apoptosis. Constitutive activation of this gene caused either by somatic mutations, or genomic duplications of regions that include this gene, have been associated with hyperplasias and adenomas of the adrenal cortex and are linked to corticotropin-independent Cushing's syndrome. Alternative splicing results in multiple transcript variants encoding different isoforms. Tissue-specific isoforms that differ at the N-terminus have been described, and these isoforms may differ in the post-translational modifications that occur at the N-terminus of some isoforms. [provided by RefSeq, Jan 2015] (NCBI Entrez Gene Database, 5566)

Set type: kinase
Association: substrate-kinase associations from high-thorughput phosphoproteomics data
Measurement: protein phosphorylation by PSPA

Genes (100):
- BEGAIN (brain enriched guanylate kinase associated)
- TTN (titin)
- OSBPL5 (oxysterol binding protein like 5)
- PPP1R10 (protein phosphatase 1 regulatory subunit 10)
- HUWE1 (HECT, UBA and WWE domain containing E3 ubiquitin protein ligase 1)
- TRIM17 (tripartite motif containing 17)
- PRICKLE3 (prickle planar cell polarity protein 3)
- CTR9 (CTR9 component of Paf1/RNA polymerase II complex)
- AKAP12 (A-kinase anchoring protein 12)
- WDR81 (WD repeat domain 81)
- TRPS1 (transcriptional repressor GATA binding 1)
- ORAI1 (ORAI calcium release-activated calcium modulator 1)
- ARHGAP11A (Rho GTPase activating protein 11A)
- SCAF1 (SR-related CTD associated factor 1)
- CDK13 (cyclin dependent kinase 13)
- UBE2O (ubiquitin conjugating enzyme E2 O)
- KIF23 (kinesin family member 23)
- MCOLN2 (mucolipin TRP cation channel 2)
- EHBP1L1 (EH domain binding protein 1 like 1)
- HEXD (hexosaminidase D)
- MKI67 (marker of proliferation Ki-67)
- TRA2A (transformer 2 alpha homolog)
- PDE3A (phosphodiesterase 3A)
- PDE3B (phosphodiesterase 3B)
- MVD (mevalonate diphosphate decarboxylase)
- SOX9 (SRY-box transcription factor 9)
- CCDC120 (coiled-coil domain containing 120)
- ALKBH5 (alkB homolog 5, RNA demethylase)
- RECQL4 (RecQ like helicase 4)
- PBRM1 (polybromo 1)
- ZNF687 (zinc finger protein 687)
- LTF (lactotransferrin)
- FRMD4B (FERM domain containing 4B)
- PELI1 (pellino E3 ubiquitin protein ligase 1)
- TBC1D30 (TBC1 domain family member 30)
- PHF14 (PHD finger protein 14)
- RASAL3 (RAS protein activator like 3)
- ESR1 (estrogen receptor 1)
- ESR2 (estrogen receptor 2)
- KDM3B (lysine demethylase 3B)
- SRSF2 (serine and arginine rich splicing factor 2)
- PCLO (piccolo presynaptic cytomatrix protein)
- ATR (ATR checkpoint kinase)
- RBM34 (RNA binding motif protein 34)
- GAS7 (growth arrest specific 7)
- SLF2 (SMC5/6 complex localization factor 2)
- DEPDC5 (DEP domain containing 5, GATOR1 subcomplex subunit)
- DMXL1 (Dmx like 1)
- FLJ22184
- SLC8B1 (solute carrier family 8 member B1)
- SBSPON (somatomedin B and thrombospondin type 1 domain containing)
- GTF3C1 (general transcription factor IIIC subunit 1)
- MIDEAS (mitotic deacetylase associated SANT domain protein)
- POLR3C (RNA polymerase III subunit C)
- RARA (retinoic acid receptor alpha)
- SUPT16H (SPT16 homolog, facilitates chromatin remodeling subunit)
- SALL3 (spalt like transcription factor 3)
- HBP1 (HMG-box transcription factor 1)
- DSN1 (DSN1 component of MIS12 kinetochore complex)
- GRK7 (G protein-coupled receptor kinase 7)
- GPR15 (G protein-coupled receptor 15)
- ANKRD33B (ankyrin repeat domain 33B)
- LIMCH1 (LIM and calponin homology domains 1)
- KCNN2 (potassium calcium-activated channel subfamily N member 2)
- OBSCN (obscurin, cytoskeletal calmodulin and titin-interacting RhoGEF)
- CEP128 (centrosomal protein 128)
- PYGO2 (pygopus family PHD finger 2)
- CDCA2 (cell division cycle associated 2)
- ZFP91 (ZFP91 zinc finger protein, atypical E3 ubiquitin ligase)
- DSP (desmoplakin)
- NFATC2 (nuclear factor of activated T cells 2)
- CHERP (calcium homeostasis endoplasmic reticulum protein)
- IL1A (interleukin 1 alpha)
- AEBP2 (AE binding protein 2)
- HSD17B11 (hydroxysteroid 17-beta dehydrogenase 11)
- RARG (retinoic acid receptor gamma)
- UBR5 (ubiquitin protein ligase E3 component n-recognin 5)
- CDC25B (cell division cycle 25B)
- CDC25A (cell division cycle 25A)
- RBM8A (RNA binding motif protein 8A)
- EI24 (EI24 autophagy associated transmembrane protein)
- RBM15B (RNA binding motif protein 15B)
- PPIP5K2 (diphosphoinositol pentakisphosphate kinase 2)
- NELFA (negative elongation factor complex member A)
- PFKFB2 (6-phosphofructo-2-kinase/fructose-2,6-biphosphatase 2)
- SETD2 (SET domain containing 2, histone lysine methyltransferase)
- USP34 (ubiquitin specific peptidase 34)
- CRYBG3 (crystallin beta-gamma domain containing 3)
- ASH1L (ASH1 like histone lysine methyltransferase)
- VANGL1 (VANGL planar cell polarity protein 1)
- GRIN1 (glutamate ionotropic receptor NMDA type subunit 1)
- SECISBP2L (SECIS binding protein 2 like)
- MPIG6B (megakaryocyte and platelet inhibitory receptor G6b)
- ATOSB (atos homolog B)
- RSBN1 (round spermatid basic protein 1)
- PKD2 (polycystin 2, transient receptor potential cation channel)
- PIANP (PILR alpha associated neural protein)
- CLK3 (CDC like kinase 3)
- KANK1 (KN motif and ankyrin repeat domains 1)
- REM2 (RRAD and GEM like GTPase 2)
